# Posterior Vitreous Detachment

Organism: Homo sapiens
Source: DisGeNET, all sources
Class: Disease or Syndrome

Score 0.1 to 0.3 (3):
LRP5 FZD4 ZNF408

Score below 0.1, mostly text-mined (6):
COL2A1 FN1 LAMA5 SLC20A2 OPTC P3H1

UMLS: C0423361
